# sodium-dependent phosphate transport

Organism: Gallus gallus
Source: Gene Ontology annotations
Aspect: biological process
Evidence codes: IBA biological aspect of ancestor; IEA electronic annotation

The directed movement of phosphate into, out of or within a cell, or between cells, by means of some agent such as a transporter or pore, by a mechanism dependent upon sodium ions.

Genes annotated directly (2):
- SLC34A2 (solute carrier family 34 member 2): involved in, IEA; IBA
- SLC34A1 (solute carrier family 34 member 1): involved in, IEA; IBA

Identifier: GO:0044341
Parent terms: is a phosphate ion transport
